Organism: Mus musculus
Source: MSigDB 2026.2.Mm, GO biological process

Members (11):
Il27ra Stat1 Oasl1 Oas1d Oas2 Oas3 Oas1c Oas1a Oasl2 Oas1e Il6st

Gene set: GOBP_INTERLEUKIN_27_MEDIATED_SIGNALING_PATHWAY
interleukin-27-mediated signaling pathway
Exact source: GO:0070106
